Disease: cerebellar ataxia type 48
Species: Mus musculus
Database: Alliance of Genome Resources disease annotations
Description: An autosomal dominant cerebellar ataxia characterized by mid-adult onset of gait ataxia and/or cognitive-affective symptoms that has material basis in heterozygous mutation in the STUB1 gene on chromosome 16p13.3.
Identifier: DOID:0111746
Synonyms: SCA48; spinocerebellar ataxia 48
Parent terms: is a autosomal dominant cerebellar ataxia
Evidence codes: IEA electronic annotation

Associated genes (1):
- Stub1 (STIP1 homology and U-Box containing protein 1): implicated via orthology, IEA based on STUB1 (Hsa)
